positive regulation of myeloid dendritic cell activation
Mus musculus, Gene Ontology annotations

Any process that stimulates, induces or increases the rate of myeloid dendritic cell activation.

Identifier: GO:0030887
Synonyms: up regulation of myeloid dendritic cell activation; up-regulation of myeloid dendritic cell activation; upregulation of myeloid dendritic cell activation
Parent terms: is a positive regulation of leukocyte activation; is a regulation of myeloid dendritic cell activation
Regulates: positively regulates myeloid dendritic cell activation
Aspect: biological process
Evidence codes: IMP mutant phenotype; ISO sequence orthology

Genes annotated directly (2):
- Clec4d (C-type lectin domain family 4, member d): involved in, IMP PMID:23602766
- Klrk1 (killer cell lectin-like receptor subfamily K, member 1): involved in, ISO
